RBMS2 (Homo sapiens): relations recorded in MSigDB transcription factor motif sets

RBMS2 has its expression controlled by AR; ATF2; CREB1; E4F1; ELF2; ELK1; ETS1; ETS2; FOXO4; GABPA; GABPB2; GATA2; HNF1A; IRF1; KAT2B; NF1; PAX4; PITX2.